avpr1a
Homo sapiens, Harmonizome dataset GeneRIF Biological Term Annotations

arginine vasopressin receptor 1A. The protein encoded by this gene acts as receptor for arginine vasopressin. This receptor belongs to the subfamily of G-protein coupled receptors which includes AVPR1B, V2R and OXT receptors. Its activity is mediated by G proteins which stimulate a phosphatidylinositol-calcium second messenger system. The receptor mediates cell contraction and proliferation, platelet aggregation, release of coagulation factor and glycogenolysis. [provided by RefSeq, Jul 2008] (NCBI Entrez Gene Database, 552)

Set type: biological term
Association: gene-biological term associations from literature-supported statements describing functions of genes
Measurement: association by literature curation

Genes (3):
- AVPR1A (arginine vasopressin receptor 1A)
- OXTR (oxytocin receptor)
- SLC6A4 (solute carrier family 6 member 4)
